ZNF527 (zinc finger protein 527)
Homo sapiens, ChEA3 tissue library, cervix

Content: genes co-expressed with the factor in samples of this tissue

Co-expressed genes (300):
CCNB3P1 TNFRSF9 SCYL3 CAMK2B KCNJ3 RPS6KA6 CDKAL1 PDGFA GPR85 MR1 RP11-113I24.1 TNFSF13B CHST5 AC073055.2 ZNF665 RASGRP3 CCL22 SLAMF7 DISP2 BMPR1B DNMT3A HAMP APOBEC3D C3orf70 MYO9A
ZNF660 LRRC69 CYB5A AL513523.1 AL513523.2 CD47 NPFFR1 NT5DC3 MAFF FBXO48 AL353898.1 GTF2H5 TRMT9B GPR84 TSLIG1 EYA1 P2RX4 ATAD3C TFEC SINHCAFP3 EFCAB12 TPH1 NEUROD2 CYP4F8 SDC3
CLEC4D KMO TSPAN10 CLEC4E PLEKHA3 PDCD6IPP2 EYA3 RUNX3 Z97634.3 PCDHA5 ZPR1 CYP20A1 GRM3 AC090498.1 TANK LY96 FCER1G CD48 MS4A4A FCAR LCMT2 SLC16A10 SNX10 CTSLP2 LILRA3
BTBD9 SLC9A4 RP11-38O23.4 TRIM13 ZNF844 PIK3AP1 BCL2A1 SAG SLC11A1 LY9 CASP1 YWHAQP5 WNT3 LPXN PEAK3 HAVCR2 ARID3A AQP9 CCL3 KCNJ15 CD300E PLA2G2D TNFAIP8 AHDC1 CLIC2
IZUMO2 TREM1 PNPLA8 RPL21P11 GBP4 MRPS33 AC016739.2 IGSF6 SERPINB9 RP11-1046B16.1 CSF2RA ZNG1B CD86 ADGRE3 RNASE6 BTNL9 CCRL2 ZNF90 WDR31 PRKCB PLEK CCL7 ANKRD22 CRYZL1 ZNF713
RALYL RUBCN RPL34P26 IDO2 RENBP RPS18P13 SLC24A4 ARHGAP15 ELOC BEND2 SIGLEC15 RPS27L HLA-DMA TBC1D7 TNFAIP6 TBXAS1 CH17-60O17.11 IGHVII-44-2D GCNT4 ZNF382 ZNF414 RP11-466F5.3 ATP5F1EP2 MYCBPAP MOBP
BST1 IAH1 KCNJ2 FGF23 LRRC57 CARD16 COX17 IL2RG SLC30A4 LPAR4 CABYR CHURC1-FNTB FCRL2 LRRC56 SLC7A7 CTSS ATF7IP2 ADAMDEC1 MAP3K13 RPL24P2 DOCK8 MTRNR2L3 CADM1 FPR3 NAAA
ZNF506 CALCOCO2 IRF8 MANSC1 TTC7B AC069542.1 CTB-63M22.1 CD53 SPATA17 RPL36A-HNRNPH2 RASGEF1B CH17-8C20.5 COXFA4L3 TMEM106A CD226 PLAC8 DACT3 HLA-DQA1 RIT1 TNIP3 RP11-139K1.2 DNAJC18 RPLP0P2 RP11-809N15.3 CCL4
MARVELD3 AARD MCF2L2 CSMD1 NANOG IL5RA RHOH TYROBP FBXO33 HDIP1 SELENOK ANKRD44 MAP3K7CL RPL21P126 TMBIM4 RPS18P12 ITGAX FBXO6 RP11-731J8.1 CLEC12A MS4A6A GPR183 CASP5 EIF1B AC006386.1
AC012005.1 RP3-455J7.3 CD84 IL7R KLHL6 EREG LY86 RP11-48B14.1 COMMD6 MILR1 PARP11 LAIR1 LGALS2 LIPH HS3ST3B1 LILRA1 IQGAP2 PTGIR CLEC7A CCR5 PIGP RPL21P13 ZNF793 SERPINA1 NMNAT1
LILRA2 CCL5 CASP4 RRN3P3 USP8 GLRX CYTIP SLAMF1 C9orf72 LYPD5 EPSTI1 CCR7 CTSW GIMAP2 EVI2A S100A12 RPL10P3 SENP2 RP11-15G8.1 CAPS SH2D3A RP11-44F14.1 TRAPPC2B LIMS1 NCF2
REXO1L1P C3orf62 ENTPD1 FAM74A4 MRPS17P1 SLC51A DAPP1 SDS ATP5F1A CD69 RCSD1 MORN3 UGT2B15 CCR4 SCAPER APOBEC3A ST18 AC092155.1 CYRIA CMB9-22P13.1 TMEM130 FRMPD1 BIRC3 FCGR3A BCL2L15
